# PMC6105016 F7

Organism: Homo sapiens
Source: Enrichr library PFOCR Pathways 2023
Set type: genes read from a pathway figure of a published paper
Resource: https://pfocr.wikipathways.org/

Genes (25):
- RAC3 (Rac family small GTPase 3)
- SLC25A6 (solute carrier family 25 member 6)
- CHMP5 (charged multivesicular body protein 5)
- RGS17 (regulator of G protein signaling 17)
- GRB2 (growth factor receptor bound protein 2)
- GRN (granulin precursor)
- CLOCK (clock circadian regulator)
- F2 (coagulation factor II, thrombin)
- BAX (BCL2 associated X, apoptosis regulator)
- FOS (Fos proto-oncogene, AP-1 transcription factor subunit)
- RNF4 (ring finger protein 4)
- CD46 (CD46 molecule)
- AR (androgen receptor)
- RPS14 (ribosomal protein S14)
- ATG5 (autophagy related 5)
- SCO2 (synthesis of cytochrome C oxidase 2)
- JAK2 (Janus kinase 2)
- TRAF3 (TNF receptor associated factor 3)
- PSME3 (proteasome activator subunit 3)
- RNF41 (ring finger protein 41)
- PSAP (prosaposin)
- JUN (Jun proto-oncogene, AP-1 transcription factor subunit)
- RBPMS (RNA binding protein, mRNA processing factor)
- RELA (RELA proto-oncogene, NF-kB subunit)
- KANK2 (KN motif and ankyrin repeat domains 2)

Study: PMC6105016
